Relations of Homo sapiens SAMD9L in curated interaction databases, through Pathway Commons

SAMD9L interacts with APBB1 (IntAct) [PMID 24284412]; BCAR1 (IntAct) [PMID 28007913]; CLK1 (BioGRID) [PMID 26167880]; EEA1 (IntAct) [PMID 24029230]; KIF20A (BioGRID) [PMID 31586073]; MYC (IntAct) [PMID 21150319]; RIGI (BioGRID) [PMID 32513696]; RNF123 (BioGRID) [PMID 29676528]; TRIM67 (BioGRID) [PMID 36215168]; YTHDC1 (BioGRID) [PMID 34048709].